Transcription factor: ZSCAN5B (zinc finger and SCAN domain containing 5B)
Species: Homo sapiens
Database: ChEA3 tissue library, retina
Content: genes co-expressed with the factor in samples of this tissue

Co-expressed genes (300):
RPL23P2, NKG7, AC090453.1, VN1R9P, RPL21P126, CTD-3233P19.8, SNRPCP3, RAB6C, SLC38A8, SUB1P1, GAS2L2, CIMAP3, PRR32, RP4-630C24.1, RP11-452N17.1, GOLGA8VP, CTD-2561J22.2, POLR2CP1, KB-1572G7.4, OTOS, RP11-419L20.2, RP13-228J13.10, HSD17B3, RP11-42L13.3, RP5-967N21.2,
SMTNL2, AC005014.5, SLC25A41, CALR4P, OR13Z2P, RPL12P23, OR10AB1P, RXFP2, CTSLP8, KRTAP20-2, CTC-471J1.10, PRAMEF5, SAP18P1, RP11-685B14.1, FDPSP4, RPL21P66, PDYN, OR5AN1, TNP1, GP9, MED15P7, OR13C5, AC009500.2, SFTA2, RP11-575C1.1,
QTRT1P1, OSBPL9P1, ATXN3L, RP4-666O22.3, OR5BA1P, TULP3P1, RPS4Y2, CPN1, RP4-612B18.3, HMGB1P18, CDY14P, CDY23P, RPL12P46, RP5-901A4.4, IFNA4, BX682235.1, FANCD2P2, BPIFA2, RP11-432M8.7, NPM1P51, TACC1P1, RP11-536C10.19, HNRNPA1P51, IFNL1, DEFB136,
HMGB1P38, OR2V2, USP17L18, CTD-3073N11.5, CES1P2, VN1R79P, RP11-325L12.3, ZNF683, OR13D2P, SPANXN5, HLA-DPA3, DNAJA1P1, ABCB10P1, OR4A21P, RP13-644M16.4, RP11-275N1.3, RP1-272E8.2, CLUHP11, OR8B3, FGF6, IGKV3-25, RP11-137D19.1, KRTAP25-1, NOTCH2P1, AK6P1,
RP11-294C11.7, TRGJP1, MTND3P24, MTND1P30, MTCO2P23, HNF4GP1, OR6C5P, GRPEL2P3, OR1I1, ADORA3, ACCSL, PRELID3BP2, OR7E163P, LILRP2, RP11-366M4.18, MTCO2P33, RP11-793H4.1, OR1A1, RP11-19P22.6, CTB-23I7.3, FAM166AP9, U82671.8, MTCO2P32, RP11-622A1.1, GU182343.1,
RP11-529G21.3, TRAV4, RP11-397K18.1, AC005626.3, IGHVIII-26-1, AC011233.2, RP11-109F19.1, CTB-83J4.3, RP3-378P9.1, AC092570.4, RP11-80F22.16, CTD-2593A12.3, SIGLEC21P, USP9YP6, RP11-453O22.1, RP11-762J3.1, AC007967.4, HLA-DQB3, IGHVII-49-1, RP11-272G22.1, VN1R40P, AC018880.1, RFPL4AP6, CTA-125H2.3, OR5H2,
AC012075.1, MAS1LP2, TRAV35, RP11-436P7.1, RP11-140I16.2, CDY20P, TOMM22P1, OR5H7P, FXNP1, RP5-1024G6.9, OR5M12P, CTD-3093B17.2, RP11-370P15.1, TSPAN16, RFPL4AP7, FAM197Y1P, AP000351.4, KRTAP19-9P, SSX14P, XAGE1A, RP11-432M8.20, SASH3, RP5-859I17.3, KRT84, TMCC1P1,
RAB11AP2, RPL12P36, RP11-513D4.1, RP11-692E14.1, SPATA16, RP3-491M17.1, PRG3, SLC6A21P, ZACNP1, OR1X5P, SLC35G4, S100A12, RP11-512N21.1, AC008984.7, KRT18P35, RP11-245G13.1, OR1X1P, TREML4, OR2M1P, AE000659.41, RP11-101B14.4, RP11-651H2.1, OR4A6P, OR2AS2P, TRAV10,
RP11-360A9.3, CLECL1, EIF4A2P5, OR2AH1P, RNASE12, AC092638.2, MRPS36P5, PUDPP1, RNF19BPX, RP11-585K6.2, RPIAP1, RP11-115A15.4, AP000648.3, OR52A5, BPIFB2, RP11-332E19.1, RP11-267C16.2, RP11-1267H10.4, OR6R1P, RP3-377O6.2, MAGEB3, OR5K4, AL591704.9, DEFB121, OR2J3,
RP11-578F21.6, OR7E37P, MTND6P33, AC093084.1, AC009263.2, RPS29P28, TXNP5, NUTF2P8, ATP5MGP5, NDUFB4P7, RAC1P6, MEP1AP4, OR8U3, AC018892.8, TRIM51DP, RP11-552J9.11, TRBV7-6, IGKV3OR22-2, GEMIN2P1, RP1-128M12.3, CYP3A54P, OR4R3P, RP11-313I2.6, AC098817.5, RP11-641A6.5,
APOOP2, RP11-529O20.2, RP11-318I4.2, AZGP1P1, TAS2R41, RP11-1137G4.4, MTND3P12, RP11-375N9.2, NDUFB4P11, FAM197Y9, PRSS3P1, MTCO1P54, AHCYP7, SNURFL, OR9S24P, TRAV27, RP11-193H5.9, OR14K1, RP11-241N4.2, OR2W5, RP11-74M13.6, AC018865.11, TPM3P2, OR4D10, RP11-522B15.6,
SDR42E1P4, UGT2B25P, HMGN2P31, RP11-670N15.2, RP11-603B13.1, IL9RP2, GOLGA6L11P, OR3A5P, RUFY4, TRIM51JP, RP11-515C16.7, SLC67A1-AS, DDX43P2, RP11-321E2.6, ARL2BPP3, FOXR1, RP13-77O11.12, IGKV3D-11, OR10J6P, OR7K1P, RP11-359H3.4, OR8H3, OR7E87P, RP11-572H4.1, RP3-401D24.1
